lactate metabolic process
Homo sapiens, Harmonizome dataset GO Biological Process Annotations 2015

The chemical reactions and pathways involving lactate, the anion of lactic acid. (Gene Ontology, GO_0006089)

Link: http://amigo.geneontology.org/amigo/term/GO:0006089
Set type: biological process

Genes (7):
HIF1A, HTT, LDHB, LDHC, PARK7, PER2, PFKFB2
